# PMC4454074-srep10806-s1.pdf-16-MYNN MYNN

Organism: Homo sapiens
Source: Enrichr library Rummagene transcription factors
Set type: gene sets mined from supplementary tables of open-access papers
Resource: https://rummagene.com/

Genes (55):
CDK16 MYOCD MYOD1 NAPA NAV1 NCOR2 NDST4 NDUFC2 NDUFC2-KCTD14 NDUFS4 NET1 NFATC1 NIPSNAP1 NKD1 NOVA2 NPTN NR3C1 OASL OPRL1 ORAI2 P2RY10 P4HA2 PAH PAOX PCDHB13
PCDHB8 PDE1B PDE6C PDIA3 PDLIM1 PEX12 PGC PITPNC1 PKD2L1 PLAGL1 PLD1 PLEKHA1 PLEKHA5 POLR3D POU2F2 PPM1H PPP1R7 PRICKLE1 PRKCA PRMT2 PRR16 PSD3 PSMB5 PSPN PTHLH
PYGM RAB24 RAB32 RAB4A RASSF5

Study: PMC4454074
